# HB53 (AT5G66700) (part 2 of 3)

Organism: Arabidopsis thaliana
Source: AGRIS AtRegNet

DAP-seq targets, PMID 27203113, continued:
AT1G31030, IPT5, PUB22, AT3G30360, HSFA6A, AT2G10710, AT2G31432, AT3G49960, ANN6, AT1G76590, YUC10, TPPD, PDE135, FAB1C, NRS/ER, AT2G28315, AT5G19500, AT1G77855, CYP96A5, AT5G10210, MUB5, AT1G02770, AT5G38980, RVE2, AGP25,
AT3G24420, ARLA1C, AT5G06630, AT2G35070, AT3G29034, WAVH2, AT3G16190, AT2G30230, AT4G18840, AT5G39473, BFT, ARR9, AT4G10530, AT3G42860, IBR5, AT5G28300, ENODL16, AT4G09760, AT2G18850, Hop1, AT1G62820, SWEET12, AT1G70720, AT5G59790, AT5G55900,
AT1G58590, AT4G21970, PHF1, AT1G50450, NRPB5, XTH4, PFD5, HDT4, AT4G11211, AT4G13840, PID2, AT5G59360, AT1G24148, AT4G10603, AT4G08960, AT4G17080, REV, AT2G40745, DSEL, AT2G07520, AT1G76720, AT1G21990, AT3G01513, PIL5, RLT2,
AT1G78030, AT4G08874, AT3G24535, AT2G21550, AT1G69825, AT5G14680, AT4G03700, MKK7, CIPK22, AT5G05600, AT2G32210, AT1G43667, AT3G24060, AT4G11790, UPS5, IQD27, AT4G08262, AT4G15660, AT2G07310, AT1G68160, AT2G21570, AT1G15610, AT1G44674, PSK6, IMS2,
AT3G27809, AT2G35075, AT2G07290, AT4G04316, PP2-A8, HAC5, DD18, AT5G08240, AT1G64870, AT4G37080, CRR2, AT3G46400, NAC014, AT5G49990, AT5G28235, AT2G46662, AT4G14270, PDC3, ADR1-L3, SHM6, POK2, CHX24, ESL1, FOLB2, AT5G12880,
WRR4, FOLB3, CRF10, RLP1, AT5G47180, AT5G23900, AT4G21640, AT5G10590, AT3G15650, AT2G27360, AT2G18330, AT1G05310, AT3G30841, AT2G23910, AT1G09390, AT1G57600, AT4G36580, AT5G55410, AT5G24010, AT1G35890, AT2G23067, AT1G62870, TPPI, AT1G54860, CLE19,
AT2G21185, AT1G35340, CLE16, XLG1, MIR390a, CML23, MTM1, TPS11, AT1G79120, APT4, AT5G07571, PUB8, AT1G36730, AT1G20310, AGL14, TPS12, AT1G01073, AT4G32530, AT3G11405, AT1G15010, AT1G17630, AGP13, LAX3, ATM1, YUC9,
DELTA-TIP, AT4G08270, SUS4, ATZW10, AT5G03500, CYCP3;2, AT5G59845, AT1G13610, XTH15, AT1G49360, NIK2, EMB1895, AT4G03827, scpl22, AT1G75530, AT4G06632, GolS10, AT5G02170, GPAT4, DMR6, AT4G08956, TGA10, AT5G28143, AT1G52440, NF-YA1,
AT1G58248, AUX1, AT1G66480, GulLO3, SWEET1, AT4G31650, AT1G05240, ACS2, AT1G78260, FAD6, AT3G10815, AT1G05990, AT1G67060, NS1, AT1G16489, AT1G43310, AT1G15772, AT3G42886, AT3G24510, AT5G24840, AT5G45960, DND1, AT4G29630, AT1G35614, LOG9,
AT3G50840, AT1G07520, AT4G15053, AT3G18300, AT5G53815, AT5G26692, AT1G76360, ERF1-1, AT1G43820, AT1G32090, SGS3, AT5G44565, LCR6, MYB73, AT1G32530, AT4G06521, SAR2, VIM3, AT2G10760, AT5G28910, AT2G07570, RAV1, AT1G07650, cwINV4, AT1G21730,
At1g78690p, AT4G05087, AT4G33985, AT3G13672, PMT5, AT2G01023, CYP78A9, PAP12, APY2, AT1G02630, AT5G50335, AT3G51010, AT2G05510, AT5G65305, AT2G10232, AT5G51740, AT1G32390, AT5G27810, HLL, AT2G16990, TI2, AT2G39430, TPS03, IDD5, GSTF10,
NPR1, AT2G22070, AT5G25530, NAC052, SCRL9, AT3G14520, MUG7, AT5G35918, AT5G54520, AT3G44710, LOG7, AT1G34240, PHT4;2, AT3G28925, AT4G23540, TRM30, AT1G75760, AT5G48800, AT3G44091, AT2G36680, AT3G01720, AT4G22980, CYP96A4, AT4G22620, AT1G26797,
CYP707A1, GSTU11, AT3G30250, MYB114, AT2G15760, AT2G28780, AT5G37440, sks16, AT5G24915, TBL41, YAB2, AT1G20250, CLE18, AT5G20750, AT1G44820, AT2G35470, ATXR6, AT2G22200, AT1G49500, AT3G45690, HIPP21, AGP41, NADK3, AT5G23490, CLC-A,
AT1G17780, AT1G43290, CYP86A7, AT5G42591, UBC37, AT3G25080, AT3G23480, AT1G26920, ARFB1B, MKP1, AUD1, TBL25, CAF1a, OZF1, SCPL12, AT1G51030, GT2, AT1G35590, AT1G78060, AT2G36040, AT3G16880, AT3G61826, AT3G32387, AT1G51850, AT3G06590,
AT4G22470, AT1G58265, AT1G23205, IP5PI, PAO5, AT2G41060, AT4G10300, AT4G03590, AT2G04360, NAC1, AT5G62370, AT3G56480, AT1G73510, AT1G60200, SNRK2.7, AHL20, AT3G07310, AT5G23430, AT1G74790, AT1G31520, MIR393a, TET14, AT1G01840, CYP710A3, AT1G78150,
ADT4, GAD, AT3G32917, AT1G11670, MYB78, AT5G58680, AT3G62336, AT3G06760, AT3G17155, AT5G38090, AT5G35890, AT5G10570, WIP3, MIR159a, AT5G50060, AT1G69450, OBP2, CHX17, SVP, AT2G16895, AT2G36600, AT4G07390, AT4G02480, WRKY54, AT3G42710,
arpc2b, AT5G64550, AT2G33707, LSM6A, AT5G32470, ARV1, AT3G23633, PSS1, GLR2.6, LBD9, AT2G41391, CYP706A1, AT1G09794, ABIL4, LCR58, MO1, AT1G56423, AT4G37235, TTL3, AT1G33250, AT1G43845, AT2G45290, GMI1, AT1G54930, AT4G13200,
AT1G31760, AT1G36105, AT5G57700, AT5G35525, AT3G24690, VCL1, AT3G51070, AT4G05070, PES2, AT1G05790, RL2, AT2G42970, AT2G16710, CYP76C4, KT1, AT2G22750, VFB2, AT2G21465, SUE4, SMG7, AT1G49952, AT1G32290, TIFY8, TBL9, AT2G17295,
RKP, ANNAT2, AT4G04957, MYB26, AT1G55460, AT3G14880, AT1G44010, RTFL3, TT7, HSFA7A, AT3G60910, AT5G13500, AT3G50520, RALFL21, AT1G23220, AT1G36920, AT1G47400, ETR2, AT5G48710, AT4G30250, AT2G23950, AT2G15318, AT3G04010, AT3G05640, AT2G05753,
NAC076, AT5G41350, AT5G27160, AT1G07930, AT1G35220, AT3G01730, AT1G76610, HMA2, AT5G25420, AT3G43520, AT1G70380, FAB1A, AT4G28890, 5PTASE13, AT5G42203, AT5G10130, AT1G13360, AT5G04500, AT2G34480, AT1G05070, AT5G26260, AT2G15260, LCBK1, AT2G35380, AT1G04171,
IAA6, AT5G53900, AT1G08035, AT1G47370, bZIP58, AT5G35405, OPT9, AT1G71970, GRF2, MSRB5, AT5G03550, AT4G04070, ALB3, FT, AT3G23090, CID9, TPR15, AT2G27390, AT2G22340, LUL4, AT2G13770, AT1G34220, AT3G49300, RAD23D, AT5G44360,
PAR1, AT4G14548, AT2G31600, AT3G48275, APRL6, AT5G51670, AT2G06760, PHT1;6, AT3G44080, TLP11, AT1G68620, ATML1, AT3G20150, G-TMT, AT2G22880, SULTR2;1, NSP1, AT1G27040, AT1G35830, RIC5, AT1G62421, AT3G28295, AT3G60380, ICR1, AT5G45200,
AT5G51500, HP6, MYB3, UMAMIT20, PLP9, TRFL2, AT2G14605, TIP, AT5G61240, BLH11, AT5G03010, APT3, AT1G67780, AT1G30660, TBL7, DOF4.7, SKP2B, AT1G43040, AT2G06166, AT3G24250, AT5G52670, BSM, SULTR3;5, TAC1, AT3G03000,
NAGS1, AT1G17744, AT4G39840, UMAMIT11, AT1G13609, AT1G67455, AT5G18490, AT3G60960, AT3G26480, AMY1, GSR2, AT5G24890, AT1G23390, AT5G13260, AMSH3, CYCA3;4, GA20OX3, ATCSLA09, AT1G31110, NHX5, AT5G56890, YUC11, AT1G67300, AT5G48595, HERK2,
AT3G02910, AT2G11480, IQD19, AT5G27370, AT1G21000, AT2G31080, AT1G14600, GLP6, AT5G01365, AGO1, AT5G66710, GCL1, AT5G26673, AAP6, AT1G53600, MAP70-2, AT1G08592, AT5G59990, AT1G12938, ERF-1, AT2G41380, Kin3, VIT1, emb2739, AT3G42791,
AT1G22480, XTH7, AT3G26860, AT4G07990, GlcNAc1pUT2, AT4G27810, MYB23, AT5G35930, AT4G02620, AT1G75730, SPX4, AUG4, SCL14, AT4G34588, AT4G10050, AT3G32455, AT3G30867, WRKY8, LUP1, AT5G38920, DGK3, p24delta5, AT2G45710, AT1G07580, SCRL26,
AT3G29970, AT5G44150, JMT, NRT1.7, AT5G35200, AT3G03852, AT2G05914, AT4G39040, AT4G22170, AT2G23960, UGT74B1, AT2G14990, AT3G45530, AT3G54760, G18E, YUC2, AT4G06639, AT4G35270, ARABIDILLO-2, AT1G45207, AT3G15480, LSH1, AT5G48420, AT4G30097, AT4G22720,
AT5G62350, AT2G06940, AT4G34380, IAA7, AT4G10910, AT1G08340, BLH5, AT2G36940, AT4G05594, AMR1, AT4G03290, AT5G01740, AT4G36460, RR13, AT4G06525, WOX11, AVA-P2, AT1G55030, HB30, HERK1, MSS1, PIP1;4, ABCB7, AT3G58640, AT5G54067,
MYB119, AT3G02220, AT5G17560, DIN2, OCT4, PID, PCME, AT2G26160, AT5G44010, NF-YA8, NAC007, NEK3, AT5G42825, AT3G23750, AT1G70870, AT2G43340, AT5G61890, PHV, AT3G42720, AT5G21535, AT3G21990, AT5G50345, LHT1, AT1G23350, AT1G72570,
AT4G21363, MSRB9, BG1, RR10, AT3G29570, AT2G41930, AT3G09320, AT4G18180, AT3G22530, AT1G23960, AT5G53380, AT1G65180, AGO3, WAG2, AT4G29680, BBX12, ORP2B, TADA, bZIP1, AT5G58410, FDH, LEA18, AT3G52742, AT2G21110, AT5G27930,
AT3G46690, BGLU29, AT2G04100, AT3G54925, KP1, AT1G10490, TRM12, AT2G22905, WNK7, AGL48, AT2G39040, AT4G31510, AT1G02670, ArRABA1h, MIR771, WRKY72, AT1G66880, PHT1;1, AT4G20230, AT4G35240, FTRA1, SHN1, AT5G36300, AT3G26100, AT4G26880,
AT2G05190, GAUT14, AT1G79870, AT3G23690, PTR4, PAP9, AT2G06830, AT5G43540, AT5G22560, AT1G63750, AT1G67900, AT5G04386, AT3G30570, AT4G07430, AT5G44350, ILL3, AT5G40310, WNK9, JOSL, AT1G02080, DIS2, LBD42, ZIP1, TOC64-III, AT5G27771,
ACL5, AT5G61370, ATCRT1, PGSIP5, AT3G47965, AT2G05765, AT3G55580, AGL8, AT4G13110, LACS1, AT3G45252, AT1G76800, AT4G13442, AT5G19580, AT1G61840, BZIP17, AT1G53610, AT4G04140, ALMT12, GDU5, AT3G06070, AT2G36860, AT4G09644, NUDT17, AT4G34670,
AT3G59923, AT3G42440, AT5G13660, PYL12, RSL1, AT1G47670, AT4G12270, AT1G72250, AT5G58900, BUD2, scpl20, AT5G35540, AKR2B, AT1G67050, UNE12, AT5G03435, AT1G11608, AT5G37530, PIP1C, AT1G60060, AT1G36010, AT3G43840, cwINV6, AT1G11410, AT1G54400,
AT1G28307, AT2G13126, AT3G44870, AT3G07340, AT4G04525, AT4G29750, BXL1, MRH1, UCL1, Rap2.6L, AT4G01090, AT5G25170, MAP1C, AT5G36240, ACS8, AT5G63063, AT3G43930, AT5G37145, AT5G26015, AT3G53740, RMI1, OCT1, AT1G61260, AT1G30080, NRT1.1,
AT2G02330, AT3G23550, AT2G27940, AT5G35250, ARLA1D, AT1G78990, AT1G64680, AT1G52670, AT1G12570, LUP2, AT1G22720, AT1G34380, AT4G32375, AT1G41855, MYB34, AT2G03931, AT5G64450, AT1G14890, AT2G23230, AT1G12730, RR2, AT5G44170, ATCAD4, KCO6, AT4G22785,
AT4G30410, AT2G41415, AT1G48660, AT5G37360, AT3G14395, HB-12, SFP2, AT3G21340, AT2G40390, AT4G37250, ATXR2, AT2G11180, AT2G26680, AT5G52140, CESA6, AT2G03920, CIPK15, AT2G05410, AT5G26622, AT5G54340, PAD3, AT1G51970, AT1G42420, SEH, AT1G35770,
AT3G10974, ILL6, WPP3, AT5G55340, AT3G29768, AT4G10865, AT5G04830, AT2G23171, AT5G16930, AT3G30849, TTL1, AT2G45340, AT2G24761, AT1G54035, AT1G30282, AT3G22730, AT1G36078, AT3G11180, AT1G70990, AT5G66817, AT2G30690, AT5G16567, AT3G27965, CYN, AT1G12330,
NRP1, AT3G42920, ATRER1A, RGP1, AT2G27130, AT4G05150, AT1G29240, TCP5, AT5G14890, AT5G50115, AT5G12323, AT2G18980, MYB86, AT4G16200, AT2G40480, AT5G09345, AT2G31100, AT5G50860, AT1G53690, AT5G54220, RLP42, RCD1, AT5G48460, AT2G24750, AT5G17010,
PUB17, AT3G10330, AT3G59260, PHOT1, PSAE-1, DREB26, FBS2, AT1G07550, AT1G54450, AT5G18980, AT2G17600, AT2G17280, AT3G16850, AT4G30600, UMAMIT26, AT1G56050, AT1G32420, AT5G18230, AT2G03010, AT4G36530, AT3G59710, UGT73C7, AT1G64360, AT3G60690, CCH,
AT3G47530, AT2G45220, ATK3, AGL24, AT1G47765, PP2-A13, AT5G09975, AT5G40790, IPT7, AT1G25886, AT2G04305, RIN13, ARR3, RR17, MSL10, AT3G20650, AT3G29180, AT1G64235, AT1G54950, AT5G58330, BOP1, WRI1, RTFL14, AT2G25697, BASL,
AT3G31450, AT3G44780, AT2G27240, MIR396a, AT1G60410, FIP2, AT4G22485, AT4G33890, NAC080, AT3G14260, AT1G26880, AT4G00165, AT4G36210, tny, EGL3, AT4G16670, QRT3, AT2G05230, ETT, AT4G33980, AT3G06160, AT4G39720, AT4G00905, DGAT3, AT4G15150,
AT5G01712, AT5G39995, LAC17, AT5G52160, LEW3, APK1A, AT5G35526, AT4G02489, AT1G34041, AT1G71980, AT1G76994, AT5G22930, AT2G03240, RL6, SYP61, SIM, AT1G66110, AT3G20590, NPGR1, AT2G27870, ATGA2OX3, AT5G36270, HSL2, AT1G24210, Hsp81.4,
LRX3, AT4G02660, AT3G60320, AT5G50011, AT1G49560, AT5G64250, RSL4, AT5G56770, AT2G43500, AT1G15620, AT3G18620, ADAP, AT4G14358, ESR1, AT5G46730, SEC61 BETA, RGA1, TT2, AT5G17350, AT3G30370, NdhS, AT4G14930, AT5G57035, SKS2, RALFL33,
WRKY6, AT1G20135, AT3G01085, AT4G19633, AT1G30130, MYB27, bHLH093, AGL23, SLY2, AT1G52470, AT2G01560, AT2G21895, AT1G77730, LysoPL2, AT3G31960, AT4G03000, OPT4, AT3G13040, AT2G10020, GTB1, AT1G69550, AT5G04460, AT1G29210, AT1G06340, REV3,
AT3G42924, ESE3, AT5G59732, AT3G25610, TO1, AT3G16660, AGL79, AT5G35735, NOL, VTE5, MKK9, AT3G31930, GL3, APR1, AT3G59370, AT1G24650, AT3G12180, AT3G59850, AT5G17160, AGP18, AT3G04050, AT3G16670, CINV2, EMB140, WRKY64,
AT4G28397, TPL, AT3G23620, IOS1, AT3G59650, bZIP75, AT5G60000, AT5G35945, AT1G32780, AT3G28640, AT1G70020, AT1G17410, SPL12, PPCK1, AT1G35790, AT4G12360, NAC036, ARF9, NTL, NAC050, AT4G26470, AT3G43826, GSTU28, AT5G25451, AT4G40011,
PTAC12, CW14, AT2G39980, AT2G38160, EMB3129, ORP1D, AT1G31163, UMAMIT22, CARB, AT5G46600, AT3G10526, AT5G61412, AT5G51340, MYB94, KCS6, AT3G22870, AT2G02835, EDA2, TET5, PEP7, AT3G42570, AT3G27090, AT5G19250, AT5G37460, AT5G19480,
AT1G70400, AT5G56240, CYC3B, NFD3, AT4G12290, KNAT2, COL5, AT4G24300, AT1G43720, UGP1, AT1G36390, IQD26, AT5G38100, LRR XI-23, AT5G23640, AT1G66475, AT5G28930, AT3G46700, CLE43, BLH1, NOI, AT5G01110, ASP4, AT1G54790, AT3G05685,
MIR169d, ATL15, AT3G05170, CVL1, CYP705A12, AT4G21950, NRPB9B, AT1G18280, ADT5, AT1G21810, AT3G25725, AT3G26747, RTFL21, AT5G62420, AT1G51200, MYB28, AT1G22790, AT1G42525, AT2G41475, FLA18, IDL5, AT3G24120, AT4G04340, AT2G01330, WRKY47,
GSL03, PTR2, AT4G10160, AT3G07730, AT4G15620, AT1G43666, AT1G35663, AT3G52360, ABCB9, AT5G02930, AT4G08264, AT4G08094, AT3G19800, LEA3, AT1G43280, AT5G02480, RABA1e, AT2G38090, AT2G10605, AT5G40470, RGE1, AT1G27530, AT1G65280, AT3G42798, AT5G37740,
AT3G26880, SWEET13, AT2G26695, PIL2, QS, GPAT1, AT5G34849, AT3G48745, TRM26, AT5G42930, LCR76, FAD3, AT1G74440, AT2G13430, RDR2, XIK, AT4G02100, AT5G26640, AT2G23360, AT2G46630, AT4G39760, AT3G56260, SP1L5, STOP1, AT1G23110,
AT1G12630, AT5G54145, TBL39, AT1G50140, KTF1, PRR5, AT5G06490, NAI1, LCR30, AT1G16670, SDG38, AT2G16980, AT4G22190, AT2G13760, LIS, AT1G36732, GLX2-1, ERCC1, MYB85, NAMT1, AT1G59930, LACS2, TMKL1, AT2G35260, MLO9,
AT2G17300, AT2G35850, AT1G61050, AT2G30660, AT2G10110, LON2, AT3G57680, ASL1, AT1G56145, MIS12, LCR21, AT4G27740, DIP2, AT3G05835, GSTF14, AT2G31981, AT3G42970, PAP3, AT5G37474, MCM2, AT3G43280, AT3G51620, AT3G44510, AT1G51830, AT1G72480,
AT2G37800, AT1G09650, AT5G35413, AT3G29410, AT1G30280, AT1G23000, LOG6, SCE1, AT1G36220, AT1G64710, emb1067, AT5G19970, HSFC1, AT3G44205, EDA5, IND, AT3G44955, AT1G23149, WRKY17, UCP5, AT2G28605, AT1G18900, AT2G19120, LAS, AT2G14010,
AT3G46086, AT5G53500, AT2G03750, AT4G01985, TOM3, AT3G22845, FMO1, AT4G40050, AT1G77780, AT3G13660, LAF1, HSP81-3, CYP90D1, AT1G36485, AT5G15240, AT5G60978, AT5G65676, AT2G03980, AT3G07380, AT2G32160, AT1G47813, IRT2, LOX1, AT2G42760, AT5G61345,
WLIM2a, ARLA1A, NPC6, AT1G17400, AT5G60320, AT4G08867, AT1G68920, RIN4, AT1G73325, AT1G05575, AT5G24318, AT4G29310, AT5G67050, AT1G33300, LUG, AT1G47470, AT4G18395, JAZ1, AT1G27850, AT3G56760, IQD29, AT4G34480, MES1, ZW2, CKI1,
AT1G49330, AT3G60080, ALDH3I1, IAA9, AT3G43128, PAP8, AT1G30990, AT4G22800, AT4G37520, AT2G14630, AT3G17340, AT2G01900, AT2G12083, AT1G27540, AT5G28996, BAT1, BAG1, AT5G02240, AT3G20350, ABCC4, PIRL4, ICK3, NF-YB5, AT1G70420, AT3G28685,
NADK1, AT5G16030, AT3G62960, AT4G08820, AT1G76830, AT1G70200, TRM11, AT5G33370, AT2G12646, AT1G68180, AT1G52750, IIL1, MEE23, AT1G26796, ERF14, FU, LECRKA4.2, NAC097, AT1G15640, MDAR4, MAC5C, AT1G07990, GA3OX3, SCRL18, AT1G03982,
BT1, AT3G17770, AT2G02550, AT5G38610, AT2G36895, AT1G66920, LTA3, GLC, AT5G10990, AT1G73600, AT1G33110, GLR2.3, NAPRT2, AT3G17160, AT4G36925, AT5G11930, AT3G45030, AT1G47300, AT3G28923, AT3G44326, AT5G28400, AT3G49200, AT3G22810, AT1G66010, AT3G24517,
SPPL5, AT4G07862, AT2G19160, GLK2, PER4, AT5G25955, AT3G03880, AT2G41640, AT2G42150, AT4G16146, AT4G32100, PRORP2, scpl6, RAP2.4, AT1G33770, AT5G35736, AT2G42140, AT5G20740, CYP71B37, AT5G03995, AT1G60150, ACR7, AT5G28442, AT1G49050, AT1G16500,
AT3G51400, SAC8, PP2-B12, AT4G04120, TAS3b, AT5G28525, AT3G48490, AT1G52325, SRS7, NFU2, AT4G16475, AT3G43657, AT1G76670, KEA1, AHL22, ROPGEF3, AT2G18900, VIM2, AT5G04780, MYB84, SDH8, RHC2A, AT2G13710, PHR1, AT4G11213,
HTA12, ZAR1, AT1G01240, AT5G55040, MIR160a, AT1G29670, AT5G35935, AT5G28960, AT2G29970, AT2G03505, AT1G62480, NAI2, FUS12, PAP5, AT2G17320, GATL10, AT4G28840, AT2G09960, WRKY69, AT5G38500, SULTR3;4, AT4G01575, AT1G42430, IQD16, RGLG2,
AT5G57625, SMT3, RBL1, AT1G10640, AT4G30770, HAP8, AT4G31130, AT3G08980, AT3G16432, AT5G66950, AT2G31560, AT5G11550, AT3G15115, scpl3, AT5G02860, AT2G19050, FD, TRM27, AT1G60680, AT4G08610, emb1138, AT5G20165, AT1G35430, AT5G36297, AT5G22080,
AT1G19840, AT2G35590, AT2G41810, TT8, AT1G65940, AT3G32240, AT5G43870, DPA, AT1G10650, AT1G34200, AT2G40820, AT3G56600, HB-1, AT1G68570, AT1G52820, AT3G29431, SUB, AT3G26550, AT3G32140, SPR1, AT2G43620, SPIK, SPY, BGLU22, AT1G48280,
AT3G21950, AT1G04880, PUX4, AT1G77290, AT1G42210, AT5G27900, TRZ1, AT3G30685, AT4G07780, AT1G51175, AT1G63920, AT1G35630, AT4G04293, HB21, AT2G30430, AT2G06822, AT2G30300, IP5PII, AL6, AT2G43120, NF-YC12, AT5G35800, AT5G48490, AT2G24240, AT2G22335,
IRX14, AT3G59730, LOG8, AHL19, 5PTase12, AT5G35607, PIN1, AT5G28524, AT3G27250, PAB5, AT2G39870, AT3G48515, SNRK2.5, VEP1, AT1G21320, MUM2, AT2G40995, GSTU23, ZFN2, CYP71B25, PTL, AT1G61353, AT1G52900, LCR86, AT3G20365,
AT2G18630, WRKY28, AT5G46900, AT4G39753, AT1G49230, AT3G48860, AT5G35340, AT5G27895, XIB, AT1G60590, AT2G47670, AT5G30420, AT3G52390, NHL3, ESE2, SBT3.5, AT4G08650, AT1G27100, NLP1, AT1G54200, RUXF, AT4G10150, AT3G54070, AT1G30320, AT2G10931,
RCAR1, AT3G62310, DGD2, LAC1, LCR22, AT5G28010, ABA4, AT5G53140, AT3G45248, AT1G68600, AT5G53960, AT4G17700, GH9A4, VTC5, AT3G06480, PRP3, AT1G54740, OEP80, PCK2, AT5G49280, COR47, PRP4, IQD1, AT1G29660, AT1G04800,
AT1G23050, AT2G27460, AT5G19740, AT1G53625, AT2G16200, AT3G56060, AT4G16830, AT2G28200, AT4G33070, AT1G33940, SUC7, XTH21, AT2G37470, AT1G67875, AT5G19350, NET1A, AT2G42885, STK, AT1G62510, AT1G72210, PUM11, IAR3, AT2G24545, AT2G07150, NSH5,
YAB5, AT5G03795, AT1G52950, DWF4, AT1G34530, AT5G40000, PHT1;2, AT1G64530, BPC3, FAF1, PIP1A, AT5G64430, AT1G36150, AT3G19895, AT5G18403, AT4G31930, AT1G23150, RPP4, MIR166a, UMAMIT47, AT3G28330, AT3G05155, EDA6, AT4G32800, NRPB4,
AT2G11630, AT4G17960, AT4G32330, AT1G60630, AGL6, AT4G20080, AT4G14380, AT1G66210, AT5G23540, AT4G39361, AT5G50760, SP1L3, AT1G63840, GLTP1, AT1G33700, AT2G06380, AT5G38700, AT4G17860, AT1G11320, AT4G19740, AT1G74320, MLO11, AT3G62620, AT5G50050, AT3G44262,
AT1G26558, AT5G12060, AGL44, TCP20, MSRB6, BZIP61, AT3G30245, PPa4, AT5G43065, WRKY57, BEL1, AT1G70185, AT5G62730, LCR23, MGP1, bZIP4, AT5G61590, PHT1;4, AT5G05330, SCP2, ARL, CKX2, XTH12, AT5G64420, GEM,
AT2G28360, CSN5A, LCR28, SBP3, AT3G43710, AT3G43080, AT1G50880, AGP16, GID1C, AT5G42680, TBL45, AT4G06674, AT3G30724, AT2G29250, AT1G79640, AGL87, AT1G08230, AT3G10910, AP19, AT3G15760, AT5G29029, AT4G03635, AT5G63990, AT3G29618, USPL1,
AT4G16490, AT3G62280, AT5G36090, OLEO4, AT1G23970, AT1G66440, AT5G47290, AT2G39300, PLDP1, AT1G71870, PRT1, AT1G73340, PS2, MAN5, CYP708A2, AT3G46570, NF-YA3, AT1G56700, AT3G49970, AT1G52615, AT2G30550, AT2G24730, HCF208, AT5G38905, AT1G28120,
AT3G57630, LAC16, BHLH32, CYP71B5, BSL3, AT2G25120, BARS1, AT2G04060, AT5G35339, AT4G16220, AT1G36520, LBD14, AT3G43540, CMPG2, CYP86C1, AT1G41820, AT5G27330, WRKY10, MKS1, MPL1, AT1G23200, AT5G35995, AT4G18650, AT4G03916, PI4K GAMMA 7,
AT5G01910, AT3G48970, AT2G21850, IRX3, NIP5;1, AT3G52920, AT3G24450, AT2G05670, AT1G53930, AT3G21600, HDG3, AT3G04721, AT5G42530, AT5G35732, AT2G19803, AT3G44610, CML37, AT5G64130, AtS40-3, AT1G48780, AT5G28469, ASG1, ABCB18, AT5G46710, AT3G27970,
AT3G45275, TO2, AT1G31990, TBL10, ARG1, AT3G03456, AT3G28200, COPT2, AT3G52350, AT4G02860, ARI9, AREB3, ATE1, AT1G70100, AT3G29032, AT3G44713, AT5G61190, AT5G24680, EXT11, MYB112, AT4G11290, AT5G57210, AT5G65400, GLYR1, AT1G66690,
AT4G17790, GATL6, AT2G37540, AT2G05430, AT5G61997, AT1G04780, AT5G38220, AT5G10190, LSM1B, AT2G33890, PAP7, AT1G09010, CCT, ACS6, AT4G20730, AT5G42410, CLE4, SK16, AT5G42370, AT5G16730, AT2G02650, AT1G26208, ATL63, AT1G03990, AT3G22133,
TET9, AT1G44608, PP2-B14, RBOH F, CYP72C1, AT1G13940, AT2G33180, AT3G05905, AT1G53400, HCC2, ABCG29, GH9B6, AT1G12010, PUB9, CLL2, MRN1, AT3G60560, scpl28, IDL1, AT1G65484, ASL9, AT3G51940, LOL1, AT5G23710, BRL3,
ALG10, AT4G04150, AT3G56280, AT3G58090, AT2G26230, AT5G63280, TRM15, AT3G29420, MTO1, PLC9, AT2G25964, MYB40, AT2G36730, AT2G41312, TXND9, CRK25, OFP12, AT5G06060, AT2G15610, ACHT2, AT1G52120, AT2G28940, AT1G48610, RTFL12, PGL1,
NF-YC8, AT1G56400, PPX2, AT5G55530, ABCB15, AT1G80200, AT1G78020, AT3G52561, AT4G14350, CUC1, NIP1;2, SAP7, TPS14, AT1G51400, VSR6, MIOX5, bZIP3, AT4G05510, AT3G45790, AT1G23037, PLA-I{beta]2, AT5G12000, AT5G37980, MEE15, WOX12,
AT1G08890, ADPG1, AT1G15350, PSK5, AT5G32628, AT5G45500, AT3G06962, AT4G12065, CYP96A9, AT2G14550, AT3G58730, CYP82F1, AT5G43040, SBT5.4, AT1G77100, EXO70H5, AT5G17610, AT1G70880, UCNL, AT5G10946, SULTR3;1, NAC077, MYB90, AT1G78840, BRL2,
AT4G13968, MAKR1, SSP4, AT1G10310, AT3G44805, AT1G05710, AT3G29680, AT3G50020, REF6, AT4G08240, AT1G79540, AT1G55270, AT4G08022, AT2G39130, SNF7.2, AT4G00910, SS2, AT4G32920, AT2G40070, BNQ2, AT2G11166, AT3G61290, emb1441, AT5G33806, IAMT1,
AGP1, UCN, AT1G02210, BRXL4, AP4.3A, AT3G59210, CIPK9, AT3G13500, AT3G24180, AT2G19140, MEE3, ATMS1, AT5G17140, AT4G07470, AT5G64735, WRKY74, AT3G46350, MIR167c, AT1G22065, AT3G16840, AT2G06303, AT5G07685, DAD1, ATM, PME61,
AGL66, AT5G28897, AT2G19180, AT5G28845, LCR12, AT5G02690, AT5G18460, hemb2, AT4G06600, ABCB4, CRC, AT3G28540, SNF4, LHCB2.1, VIN3, AT1G69800, PHS1, AT2G31800, PDF1.5, AT5G61170, AT4G28330, AT5G40140, AT2G29870, AGC2-1, DGL1,
AT5G38030, AT2G24580, AT3G26720, SCRL12, AT3G50490, KCS3, AT1G35330, RHA3A, OFP9, emb2734, AT2G04190, AT4G02420, AT3G63210, HKL1, AT4G29610, AT1G44810, AT2G01810, ROP9, AT1G61770, PAE2, GH3.17, AT1G10140, AT3G04732, CEP2, AT1G80500,
AT1G55880, AT1G77750, AT5G28720, DES1, AT4G03914, EBS, AT5G40605, BSK2, AT1G63820, FAH1, WRKY46, AT4G22870, BDG1, AT4G22770, AT5G42170, AT4G02325, EPS1, AT1G16040, AT1G10120, AT2G17830, AT3G30580, AT3G59230, AT5G45230, AT2G19420, AT1G29090,
AT5G63960, AT3G18840, AT2G44380, AT3G57210, ABCC1, AT5G41761, AT4G27660, AT4G32860, NAD-ME1, AT1G62975, AT3G60647, MYB100, RR21, AT3G42240, AT3G10510, RAX2, AT1G07970, RBE, AT3G16510, AT4G08038, ZAT7, AT5G44250, AT3G26539, AT5G57340, AT1G36936,
AT4G24380, AT5G57120, AT1G63740, MIR397a, AT1G01260, AT2G26690, AT4G33040, AT2G10030, AT4G16560, AT5G35915, AT5G54790, AT3G45840, RKD3, LSU2, AT1G14630, CCL, AT4G29103, AT2G46150, AT4G24275, AT3G19540, IPP1, sks4, AT3G60090, AT1G12669, AT5G55970,
AT2G11462, AT5G44410, AT3G50150, JAZ3, AT1G11620, GLDP1, AT3G56880, AGK2, AT5G60966, AT5G57400, AT5G52690, AT1G22100, AT1G49475, AT1G66190, RIC1, AT1G03030, AT5G35420, AT5G01260, AT3G05858, AT1G05370, AT1G54905, AT2G11170, GTG2, AT4G30030, AT5G47250,
LCR59, GUS3, AT3G28690, GDI1, AT1G76920, UBP17, AT1G22230, KUF1, AT2G35820, AT5G14710, AT1G27670, RGL1, SFH3, AT1G54750, HA8, GDU2, AT3G61900, AT2G36854, AT2G06125, CLC-C, AT2G36690, AT2G34060, AT1G42460, AT1G60480, AT5G39000,
PHT4;1, AT5G28465, AT1G61620, TCP4, AT5G04860, VIM4, AT3G59415, AT14A, SNOR111, AT1G52860, AT4G19239, AT2G04580, AT4G04580, AT5G35605, FRB1, AT5G25640, AT2G11165, AT3G27540, AT4G01671, AT3G46370, CYP711A1, AT1G47410, AT5G19015, CYP71B38, RR22,
LBD27, AT1G33600, AT4G26280, AT4G18570, PHO2, AT5G25850, AT1G77992, AT1G19030, AT1G48490, RBL, AT3G59110, AT1G73230, APE2, AT4G12950, AAP7, AT5G35470, AT3G25590, VND7, MIR844, AT1G70505, AT3G14840, AT4G35690, AT3G25716, LSH5, LCR24,
TDR1, AT5G43150, P5CS2, CRK20, AGP5, AT5G41890, AT4G03823, AT3G12930, AT3G42646, LDL2, AT2G39710, SYP72, PFS2, MIR849, ABS2, AT5G65207, AT3G19274, RALFL20, AT5G26590, AT3G28855, AT3G02160, ANL2, AT2G05700, GATA5, AT5G07322,
AT3G62529, CAX3, NPC2, AT3G50620, AT5G02220, AT3G24460, CYCD3;1, PRXCA, GATA14, ADH1, AT3G26265, MYB92, AMT1;2, FAS1, AT3G30847, AT2G16340, DFL1, AT2G33360, AT1G36210, SRF5, AT4G29440, PSK4, DRB2, AT3G61810, AT4G36268,
AT1G28390, CYP94B2, AT3G14431, AT1G57580, AT3G13990, AT4G21630, AT5G54780, AT5G52740, AT2G28510, AT1G30240, AT3G23190, AT5G50010, NCED3, AT5G10310, GA3OX1, SWEET2, AT3G29720, AT4G16150, ERF15, AT3G45245, AT2G02520, AT1G69790, PYK10, ZFP3, AT5G28642,
PDLP7, NAC083, AT3G17190, AT1G67200, AT1G36272, AT5G07800, CDKB1;2, AGL97, MLO6, AT5G53030, AT3G28850, AT4G13505, AT5G16200, AT2G10450, PROPEP1, AT5G13070, AT5G34790, AT5G59350, DCL4, AT5G53220, WOX13, AT1G31730, AT5G36937, AT2G28507, AT5G10560,
AT1G05920, AT1G78040, MDH, AT1G49000, AT5G54560, AT2G28680, PDLP3, AT3G43410, AT1G65050, WAVH1, AT1G20040, CSLG1, ZIP5, AT1G35186, AT2G20280, ATG18D, BTS, AT5G46195, AGP24, AT4G08593, ZFP4, PPC3, ORTHL, AT3G42550, AT3G44000,
AT4G14819, AT4G16610, AT5G28970, AT2G20597, AT1G29220, 4CL5, AT1G63105, HB34, AT1G27690, MIR867, PMAT1, AT1G32910, ARI4, AT2G01690, BZIP34, AT2G47330, AT1G59880, AT4G04255, AT1G21680, AT2G23148, PEN3, AT5G24610, MYB0, AT3G43880, AT4G38540,
AT1G20640, AT3G42460, MYB95, FLS3, AT1G61240, AT4G06748, AT2G29150, FAF2, AT5G25820, HCF153, LTL1, AT5G31637, AT1G42440, DCP2, AT4G32480, AT1G14450, AT1G42396, FBS1, AT5G46580, WRKY59, scpl10, ENODL18, AT2G17845, AT2G01422, GATA27,
AT3G49650, EMB1241, AT1G69050, PP2-B15, APRR2, AT1G76210, CRF3, AT3G42190, AT5G53720, AT5G66590, AT1G64618, AT5G54661, AT3G50810, EXT13, AT3G02242, AT2G23860, CYP86A1, AT1G80450, AT1G60835, AT5G26290, AT5G28560, AT5G47950, AT2G17970, AT1G56020, AT2G07020
